Cebpa (CCAAT/enhancer binding protein alpha)
Rattus norvegicus, TFLink, small- and large-scale evidence

Targets (3):
Cyp7a1, Igf1, Foxa2
